Transcription factor: ZNF354C (zinc finger protein 354C)
Species: Homo sapiens
Database: ChEA3 tissue library, muscle
Content: genes co-expressed with the factor in samples of this tissue

Co-expressed genes (300):
ZNF841 ZNF737 ZNF616 ZNF845 SKIC3 NBPF2P BMS1P10 WASHC4 ZNF615 STAG1 SMG1P6 NBPF25P RGPD3 SH2D6 ZNF558 LIN54 CTD-2561J22.2 ATP1B1P1 ATM HSP90AB4P HMGB1P14 HMGB1P3 SEC14L1P1 RP11-33O4.2 AKAP10
GGNBP1 LTN1 ZNF624 CH17-260O16.1 NPM1P29 POLK RP3-403A15.5 AC064850.4 RPL23AP64 MYL10 ZNF260 NBPF20 ZNF836 SECISBP2L HSPD1P16 FBXO4 TNPO1P1 ZNF876P NPM1P25 TNPO1P2 AC017035.2 HSPA8P4 TAS2R4 RP11-577H5.1 RPSAP6
ARHGAP12 RP11-438L7.3 BMS1P8 IPO8P1 RPL10AP1 ZNF90P3 PEAK3 RP11-767N6.2 NOTO CCT8P1 RP11-467H10.1 TPM4P1 GAPDHP61 SERBP1P5 NPM1P37 NDUFA9P1 RP11-294O2.1 HSPA8P14 ZBTB41 ATP5PDP4 EEF1B2P3 SDR16C6P UBE3AP2 CEP44 CAP2P1
TFF2 HSP90B2P SLC25A3P2 RP4-682C21.2 NPM1P27 SMG1P2 DBIL5P2 GRAMD4P7 TPT1P14 MYH13 RP11-439L8.2 RP11-275F13.3 OLAH GTF2IP5 EIF4BP5 TPM3P6 TNPO1 GAPDHP76 ZNF257 RP11-216N14.7 HERC2P10 AP000687.1 RP11-278C7.1 HMGB1P11 TPT1P12
OR4F13P NPHP3 RPL9P31 ZNF234 HSPA9P1 RPL5P23 RP11-295P9.2 RP11-328C8.2 RP11-927P21.5 RPL7AP60 ZNF623 ATP5F1AP2 RPSAP47 BTF3P12 SERBP1P6 HSPA8P8 INSL3 HNRNPA1P53 AC010240.2 TPT1P10 RP11-346M5.1 PRDX3P1 RP11-280O24.3 EEF1B2P4 RPL6P29
RPSAP21 UBBP2 HNRNPA1P35 AC010412.1 AC022405.1 RPL4P6 HNRNPA1P14 CFHR3 CEP57L1 RP11-133N21.7 EIF4A2P3 DENND4C SUCLA2P1 RPL7AP30 ST13P13 PADI1 RPL5P24 DLEC1 SKP1P1 HADHAP1 RP11-379K17.5 ECT2L EIF3EP1 RP11-144C15.2 EEF1A1P14
ZNF157 NPM1P8 AC027612.3 MAN1A2 RP4-764D2.1 HNRNPLP2 CTA-351J1.1 RP11-364B6.2 PTAR1 STXBP5 NDE1P2 RP11-378G13.2 TRIP11 RPL5P30 HSPA8P9 RP5-875O13.6 RPS7P7 G3BP1 RPL23AP18 AL023875.1 FKTN RP11-744H18.1 RP11-259P15.3 AC139143.2 EEF1B2P7
TPT1P5 ATP5F1AP3 NPM1P26 BNIP2 YWHAEP5 GAPDHP73 HMGB1P31 RPL7P7 PSMC1P2 RP1-145M24.1 CTD-2270N23.1 RAB22A EEF1A1P30 ZMYM5 FFAR1 ST13P5 HNRNPA1P70 BNIP3P37 CYP21A2 AC026248.1 ZBTB1 RP11-643G16.4 ALDOAP2 RPL24P7 CH17-12M21.1
TTC5 EEF1GP3 GAPDHP25 CTC-543D15.1 CYCSP45 RP11-1348G14.1 SMAD5 HSPB9 SPATA31A7 MKRN9P RP11-618N24.1 FAM111A RPL5P29 ZNF107 AF111168.1 NPIPA3 RP11-583F2.1 RP11-281O15.7 HNRNPA1P16 EEF1A1P32 GOT2P2 MRPS31P4 CIBAR1P2 TPI1P3 HSPA8P1
RPL7P52 ATR GAPDHP74 SPATA31C1 RPS4XP14 EEF1A1P19 EEF1B2P1 TPT1P4 RPSAP36 NBN PRORSD1P RPL5P4 YBX1P10 GAPDHP70 PIK3CA RP11-228M15.1 PMCHL1 NBPF7P HSPA8P5 SP3 FOXN2 RP11-507E23.1 ST13P15 RPS4XP1 ZNF141
ZNF578 SMC6 LA16C-3G11.7 SLC35F5 MAN2A1 OTULIN RP11-64K7.1 GOT2P3 ADGRE4P AKR1D1 UGT2B15 GAPDHP46 AC000089.3 ZNF85 EEF1A1P25 ACTG1P21 AC105339.1 RPS7P11 GAPDHP72 TCP11L1 PARP1P1 FNIP1 RLIM HNRNPA1P50 RPL10L
ADAM3A SANBR ACAP2 RP11-553P9.1 ACTG1P12 GPR26 ZNF595 RPL19P20 ARFGEF1 LCTL RP11-516A11.1 HSP90AA6P HNRNPKP1 FTH1P7 RPL23AP32 GAPDHP69 ZNF329 RPSAP18 VWFP1 RP11-75L1.2 HMGB1P39 APC COX6B2 GAPDHP65 CCDC77
